Set: PMC6800510-supp 071423.119 Supplemental Table S2.xlsx-TALS Fibro U12 IR-geneName INSR
Species: Homo sapiens
Database: Enrichr library Rummagene kinases
Study: PMC6800510
Set type: gene sets mined from supplementary tables of open-access papers
Resource: https://rummagene.com/

Genes (353):
WDFY1, RCL1, GBP3, TMEM87A, RNPC3, DIAPH2, MAGT1, SPAG16, AP1M1, GAR1, PPIL4, MTG1, MCTS1, CCNT2, CEP170B, RALGAPA1, SLC30A5, DCAF1, TSPYL2, ZC3H8, PLCD3, SMS, PSMC4, CIP2A, ATXN10,
SRP68, VEZT, RPF1, THOC2, HECTD2, VPS35L, E2F3, MLXIP, BTAF1, CIBAR1, RFX7, TGS1, TCEA2, XPO5, CCDC28A, CDC50A, CCNK, KIFAP3, EED, AP2A2, CRAMP1, IK, SLC12A4, TCEA3, HARS1,
IFT74, SMAP1, CNIH4, IP6K2, ZDHHC16, NLK, RAF1, MED23, MAPK11, ZCCHC8, GBP2, ARPC5L, SETD1B, DCTN6, TNPO2, TCP1, CNST, INTS7, SLC66A1, CUL4A, PPP5C, VASH1, TMEM41B, ORC3, NAA16,
ASCC2, ATG9A, FIG4, TMEM161A, NAA15, EXOSC2, SRP72, BRMS1L, XRCC5, SSR3, PPP2R2A, IP6K1, VPS11, POLR2K, MSH3, CGRRF1, AP2A1, IFT122, WDR11, NOL8, STX8, WDR41, NCBP2, ATP6V1A, GOLGA7,
HARS2, CRTC2, CYBA, DDX18, ZFC3H1, LLGL1, WDR1, SLC66A3, PSMA1, PLCD1, TM2D1, CAPNS1, SPG11, MYO1E, SELENOM, CENATAC, PCNX2, ALG3, CAPN2, PTEN, CHD3, CAPN1, BAZ1B, STXBP5, DOCK1,
ZDHHC1, PIGN, DCAF4L1, EML1, TMEM181, WLS, SPTSSA, ZDHHC5, DIAPH1, UPF1, XPO7, MAPK9, HNRNPL, SBNO2, SPEG, TRIT1, SLC12A6, PCNX3, PCNX1, RECQL5, WDR27, UBL5, RNF220, RPL4, GMFB,
CRNKL1, DERL1, UFD1, IPO5, GATD3, SACM1L, DNAAF9, TAF2, STX6, IFT80, ALG6, TNPO1, TMEM107, EML3, USP10, CUL4B, ATG3, HDHD5, DRG2, NR2C2AP, INTS10, USO1, NUP205, SPCS3, EIF3I,
DCAF4, GBP1, ARL2, CFAP69, VAC14, RNF123, SPCS2, PIGB, NCBP2L, DERL2, MYH10, SRSF10, NAPG, ODR4, VBP1, ERCC5, ZC3HC1, EDC4, TXNRD2, RANBP17, POLR3H, TRAPPC8, PFDN5, GFUS, TAPT1,
CLCN7, E2F4, UBR3, TMEM80, SFI1, BRMS1, KANSL2, GPAA1, WDR91, SMAP2, SMYD3, TAF1C, GPN2, CHD4, DOCK5, EXOSC5, RPP30, DYNC1LI1, MAEA, TEPSIN, UBA3, ZC3H4, AP4E1, FRA10AC1, ZDHHC13,
GAK, ZDHHC17, MAPK14, HNRNPLL, RELCH, C2CD3, CTNNBL1, MBTPS2, RINT1, DYNC1LI2, PPP2R2D, MARCHF6, ZDHHC14, NUP160, WDFY2, NOL11, TMEM258, TMEM87B, MAU2, TTC23, SMYD2, CCDC43, MIOS, MCMBP, SNRPE,
IPO9, TCEA1, OCRL, TMEM231, CRTC3, ADAT2, LZTR1, DCTN3, RNF121, CUL2, STK11, SLC9A8, HNRNPM, DCAF4L2, ICE1, CUEDC1, NAA60, E2F6, PARP1, NAA20, EIF3K, NOP2, AHCTF1, E2F5, CHD1L,
CACNA1C, RAB6D, ACTR10, MORC4, EXOSC9, LSM5, UBXN4, ZC3H6, USP21, SRPK2, PCID2, TMEM150A, ALG12, MORC3, RABL2A, RAB6A, MAPK12, PSME3IP1, RFC5, USP14, LMBR1L, PAXIP1, ZDHHC18, PHB2, RMP64,
XPO4, AP4S1, CEP164, ZDHHC9, NCBP1, ARPC5, GOSR1, MAPK8, DCP2, INTS8, SETD1A, VPS35, MATN3, SRI, SMC3, CUL1, EML4, GBE1, SLC8B1, SLC9A9, RHBDD2, MYSM1, INSIG2, CRYZL1, SMPD4,
SLC12A9, PPME1, KRTCAP2, HPS1, MAPK1, DDB1, ALG8, TRAPPC10, PHYH, MYH9, EML2, KCMF1, RAPGEF1, SUDS3, POLR2E, INPP5B, PCTP, HSBP1L1, CEP170, CCNT1, TMEM33, TBCK, DONSON, RAB6C, SBNO1,
SLC25A30, RABL2B, ARMC9
